Organism: Candida albicans SC5314
Source: Gene Ontology annotations
Aspect: biological process
Evidence codes: IBA biological aspect of ancestor; IGI genetic interaction; ISS sequence or structural similarity

Genes annotated directly (1):
- FCA1: acts upstream of or within, IGI with SGD:S000006266 PMID:9000374; IGI with SGD:S000006266 PMID:16088873; ISS PMID:9000374 | involved in, IBA

GO term: cytosine metabolic process
The chemical reactions and pathways involving cytosine, 4-amino-2-hydroxypyrimidine, a pyrimidine derivative that is one of the five main bases found in nucleic acids; it occurs widely in cytidine derivatives.
Identifier: GO:0019858
Synonyms: cytosine metabolism
Parent terms: is a pyrimidine nucleobase metabolic process
